microRNA set: cerebellar granule cell to Purkinje cell synapse (GO:0150048)
Species: Rattus norvegicus
Database: miEAA, GO Annotations indirect mature

microRNAs (1):
- rno-miR-290
